# ZNF74 (zinc finger protein 74)

Organism: Homo sapiens
Source: ChEA3 tissue library, pancreas
Content: genes co-expressed with the factor in samples of this tissue

Co-expressed genes (300):
TCF3, HIC2, TYRO3, EPHB4, SMO, CBX2, PLCG1, CTB-50L17.10, RTL10, LLGL1, SEMA6C, ST3GAL2, DBN1, BIN1, CBS, TBC1D16, RNF215, MPST, P3H1, TGIF2, LIN28B, MED22, PRTG, GPR161, NR6A1,
SALL4, COL26A1, MOGS, EXOC7, TTC6, HYAL2, IGF2BP1, TOP3B, PPP1R26, CDAN1, RBM10, PALM, TUBB3, FBN3, SPHK2, GPS1, TUBA5P, ZC3H7B, APC2, LRRC41, FGFR4, XYLT2, ADAMTS7, KDM2B, NINL,
CECR2, KDM5B, ACVR2B, EFNA4, ZNF286A, PATZ1, SCAP, KIF7, SP8, TRIM71, GALK1, ZNF48, AARS2, PTPRS, LETM1, IGDCC4, GLDC, YPEL4, DCHS1, TLN2, VWCE, THOP1, ATXN7L3, TET1, TMEM120B,
THOC5, TEAD2, OTX2, FBXL19, CLDN19, SEMA4C, FZD7, CARM1, EMID1, MEX3A, ZNF768, PLEKHA8, FGD6, PLEKHJ1, IFT140, NAGPA, ZNF764, PTPN5, COL4A6, FZD2, ILF3, PARD6G, ZFP42, ARID3A, NACC1,
SLC16A1, TAB1, PCBP4, MOV10, RNF44, NIPSNAP1, MEGF8, FAM171A2, INPPL1, GPC2, SLC2A3, PLCD1, MBD3, TMEM94, GTPBP3, MUM1, ZMYM3, TFDP2, PLA2G12B, PLEKHG4B, F2, ANKRD13B, SMARCA4, ZNF646, ZNF219,
GPRC5C, UNC93A, SOX11, RCOR2, ADCY6, HOMER3, QPRT, GREB1L, ARID3B, ASAP3, MIER2, P3H4, RPAP1, SLC5A6, E2F5, PPT2, TUBB2B, ADGRL3, NECAB3, CBARP, SHF, ZNF696, PRMT1, EHMT2, GPT2,
LMX1B, FREM2, PRR5, PLD2, AKR7A2P1, LIG3, FKBP10, ERCC2, NEURL4, AMOT, POMT1, MORC2, FLRT3, NHSL1, LIN28A, PLCXD1, APOE, GTF3C2, CEBPA, KCNH5, FRAS1, TARBP2, MARCKSL1, ATXN7L2, DPY19L3,
PFAS, CPN1, DNMT3B, CACTIN, POLG, GCN1, EDC4, PELP1, CCNJL, SOX4, FZD8, EPHA1, ARHGAP39, EFNA2, FRMD4A, FAT3, KHSRP, TIMM44, ZC3H18, ACOX2, NTN3, PLPPR3, GLYCTK, HEPH, FBXW9,
MAP2K2, GALNT16, RCC2, BCAN, NCKAP5L, MTTP, ROR2, SIX5, EHMT1, HCFC1, CUL7, LYPD6B, CASKIN2, UGT3A1, APOA1, KLHL23, FGD1, CNN2, UBQLN4, FOXA1, FBLN1, SERPINH1, CGA, AC104131.1, ETV4,
RRP7BP, CAVIN4, KDM4B, LRWD1, REEP6, BCL7A, FOXO3B, KCTD17, CDH2, KLHL25, ATP5MF-PTCD1, IPO5P1, SERINC5, ADGRB2, FAM131B, AMHR2, ADAMTS19, IL11RA, RTN4R, COL4A5, TLE1P1, ARHGEF19, DDAH2, CDK16, DLG5,
MEX3D, ZNF837, SPMIP5, ABCD4, KCTD15, C5, GAL3ST3, NSD2, PRKCSH, SEMA3D, TET3, SLC35E2A, AKR1D1, ATP7B, TRABD2B, CEP78, ABCC10, B4GALNT4, LBX2, UPF1, SPINDOC, CSMD3, TBKBP1, DNMT3A, SHPK,
ZBTB46, MVB12B, ZNF786, CTC-281F24.5, CTBP2, DOT1L, B4GALT2, PI4KAP2, CRTC1, IGF2BP2, SPOUT1, NT5DC2, CICP16, LAMA1, BAP1, RAB34, TMEM221, RAB43, IL17RD, CENPV, PPP6R2, PANK1, TGIF1, PEX14, SLC35G6
